Organism: Drosophila melanogaster
Source: Gene Ontology annotations
Aspect: biological process
Evidence codes: IBA biological aspect of ancestor; IDA direct assay; IEA electronic annotation; IGI genetic interaction; IMP mutant phenotype

Genes annotated directly (8):
- Cip4 (Cdc42-interacting protein 4): involved in, IDA PMID:23424199
- cpa (capping protein alpha): involved in, IMP PMID:16887822
- Kank (kank): involved in, IEA; IBA
- mwh (multiple wing hairs): involved in, IMP PMID:18701542
- RhoGAP92B (Rho GTPase activating protein at 92B): involved in, IMP PMID:21041451
- spoon (spoonbill): involved in, IGI with qua PMID:17492752; IMP PMID:17492752
- ssh (slingshot): involved in, IDA PMID:11832213; IEA; IBA
- twf (twinfilin): involved in, IMP PMID:20410372; IEA

Further genes annotated to more specific terms (6):
- cpb (capping protein beta)
- Gel (Gelsolin)
- fliI (flightless I)
- tmod (tropomodulin)
- qua (quail)
- Svil (Supervillin)

GO term: negative regulation of actin filament polymerization
Any process that stops, prevents, or reduces the frequency, rate or extent of actin polymerization.
Identifier: GO:0030837
Synonyms: down regulation of actin filament polymerization; down-regulation of actin filament polymerization; downregulation of actin filament polymerization; negative regulation of actin polymerization
Parent terms: is a regulation of actin filament polymerization; is a negative regulation of protein polymerization; is a negative regulation of cytoskeleton organization; is a negative regulation of supramolecular fiber organization
Regulates: negatively regulates actin filament polymerization
Child terms with annotated genes: actin filament capping (8)
